PRDM16 (Homo sapiens): relations recorded in MSigDB transcription factor motif sets

PRDM16 has its expression controlled by CEBPA; CEBPB; E2F1; ESRRA; GTF2A1; GTF2A2; GTF3A; HNF4A; IRF1; IRF2; IRF7; IRF8; MAZ; MYB; MYOD1; NR2F2; PITX2; PPARA; SP1; STAT1; STAT2; TCF3; TFAP2A; TFAP2C; TFDP1.
PRDM16 has its expression controlled by ZBTB14.